Testicular_Duale07_9genes
Homo sapiens, GeneSigDB

Table 3: List of apoptosis-related genes (n = 24). 15 up-regulated and 9 down-regulated genes in TGCT cells following cisplatin exposure; B) 9 apoptosis-related genes that are down-regulated in TGCT cells and up-regulated in HCT116 cells

Tissue: Testicular
Study organism: Human
Platform: OPERON_HUMANv2
Source paper: PMID 17711579, Table3b1

Genes (9):
- MXD4 (MAX dimerization protein 4)
- BIRC7 (baculoviral IAP repeat containing 7)
- CENPS (centromere protein S)
- BAG4 (BAG cochaperone 4)
- TNFAIP8 (TNF alpha induced protein 8)
- BCL2L11 (BCL2 like 11)
- ING2 (inhibitor of growth family member 2)
- PDCD6 (programmed cell death 6)
- PAWR (pro-apoptotic WT1 regulator)
